Gene set: PMC10417430__F4
Species: Homo sapiens
Database: Harmonizome dataset PFOCR Pathway Figure Associations 2024
Description: Interruption of p53-MDM2 Interaction by Nutlin-3a in Human Lymphoma Cell Models Initiates a Cell-Dependent Global Effect on Transcriptome and Proteome Level (Pathway Figure Optical Character Recognition, )
Study: PMC10417430
Link: https://pfocr.wikipathways.org/figures/PMC10417430__F4.html
Set type: pathway
Association: protein-pathway associations extracted from figures in published literature
Measurement: association by literature curation

Genes (65):
- AKT1 (AKT serine/threonine kinase 1)
- AKT2 (AKT serine/threonine kinase 2)
- APAF1 (apoptotic peptidase activating factor 1)
- CASP3 (caspase 3)
- CCNB1 (cyclin B1)
- CCND1 (cyclin D1)
- CCND3 (cyclin D3)
- CCNE2 (cyclin E2)
- CD82 (CD82 molecule)
- CDC25A (cell division cycle 25A)
- CDK1 (cyclin dependent kinase 1)
- CDK4 (cyclin dependent kinase 4)
- CDK5 (cyclin dependent kinase 5)
- CDKN2AIP (CDKN2A interacting protein)
- CHEK1 (checkpoint kinase 1)
- CYCS (cytochrome c, somatic)
- DDB2 (damage specific DNA binding protein 2)
- EP300 (EP300 lysine acetyltransferase)
- FAS (Fas cell surface death receptor)
- GSK3B (glycogen synthase kinase 3 beta)
- GTSE1 (G2 and S-phase expressed 1)
- HDAC1 (histone deacetylase 1)
- HDAC3 (histone deacetylase 3)
- HSPD1 (heat shock protein family D (Hsp60) member 1)
- MDM2 (MDM2 proto-oncogene)
- MTA2 (metastasis associated 1 family member 2)
- MTOR (mechanistic target of rapamycin kinase)
- PERP (p53 apoptosis effector related to PMP22)
- PIK3C3 (phosphatidylinositol 3-kinase catalytic subunit type 3)
- PIK3CD (phosphatidylinositol-4,5-bisphosphate 3-kinase catalytic subunit delta)
- PIK3R1 (phosphoinositide-3-kinase regulatory subunit 1)
- PIK3R2 (phosphoinositide-3-kinase regulatory subunit 2)
- PIK3R3 (phosphoinositide-3-kinase regulatory subunit 3)
- PML (PML nuclear body scaffold)
- PPM1D (protein phosphatase, Mg2+/Mn2+ dependent 1D)
- PPP2CA (protein phosphatase 2 catalytic subunit alpha)
- PRKDC (protein kinase, DNA-activated, catalytic subunit)
- PTEN (phosphatase and tensin homolog)
- RB1 (RB transcriptional corepressor 1)
- RNF20 (ring finger protein 20)
- RRM2 (ribonucleotide reductase regulatory subunit M2)
- SESN1 (sestrin 1)
- SESN2 (sestrin 2)
- SFN (stratifin)
- SIRT1 (sirtuin 1)
- SMARCA4 (SWI/SNF related BAF chromatin remodeling complex subunit ATPase 4)
- SMARCB1 (SWI/SNF related BAF chromatin remodeling complex subunit B1)
- SMG1 (SMG1 nonsense mediated mRNA decay associated PI3K related kinase)
- SUMO1 (small ubiquitin like modifier 1)
- SUMO2 (small ubiquitin like modifier 2)
- THBS1 (thrombospondin 1)
- TOX3 (TOX high mobility group box family member 3)
- TOX4 (TOX high mobility group box family member 4)
- TP53 (tumor protein p53)
- TRAF2 (TNF receptor associated factor 2)
- TSC2 (TSC complex subunit 2)
- UBTF (upstream binding transcription factor)
- YWHAB (tyrosine 3-monooxygenase/tryptophan 5-monooxygenase activation protein beta)
- YWHAE (tyrosine 3-monooxygenase/tryptophan 5-monooxygenase activation protein epsilon)
- YWHAG (tyrosine 3-monooxygenase/tryptophan 5-monooxygenase activation protein gamma)
- YWHAH (tyrosine 3-monooxygenase/tryptophan 5-monooxygenase activation protein eta)
- YWHAQ (tyrosine 3-monooxygenase/tryptophan 5-monooxygenase activation protein theta)
- YWHAZ (tyrosine 3-monooxygenase/tryptophan 5-monooxygenase activation protein zeta)
- ZMAT2 (zinc finger matrin-type 2)
- ZMAT3 (zinc finger matrin-type 3)
